Disease: autosomal recessive osteopetrosis 3
Species: Drosophila melanogaster
Database: Alliance of Genome Resources disease annotations
Description: An osteopetrosis characterized by autosomal recessive inheritance that has material basis in homozygous or compound heterozygous mutation in the CA2 gene on chromosome 8q21.
Identifier: DOID:0110941
Synonyms: autosomal recessive osteopetrosis 3 with renal tubular acidosis; carbonic anhydrase 2 deficiency; carbonic anhydrase II deficiency; Guibaud Vainsel syndrome; marble brain disease; OPTB3
Parent terms: is a autosomal recessive disease; is a osteopetrosis; is a renal tubular acidosis; is a urea cycle disorder
Evidence codes: IEA electronic annotation

Associated genes (1):
- CAH1 (Carbonic anhydrase 1): implicated via orthology, IEA based on CA2 (Hsa), Ca2 (Mmu)
